Gene set: phagocytosis (GO:0006909)
Species: Drosophila melanogaster
Database: FlyEnrichr library GO Biological Process GeneRIF Predicted zscore
Set type: genes predicted for the term from their co-expression with genes already linked to it

Genes (60):
- Rac2 (Rac2)
- C1GalTA (Core 1 Galactosyltransferase A)
- exex (extra-extra)
- GlcT (Glucosylceramide synthase)
- crq (croquemort)
- Rab7 (Rab7)
- ATP8B (ATPase 8B)
- Graf (GTPase regulator associated with FAK)
- HDAC4 (Histone deacetylase 4)
- Arp1 (Actin-related protein 1)
- gzl (godzilla E3 ubiquitin protein ligase)
- puc (puckered)
- Sec15 (Secretory 15)
- dia (diaphanous)
- pyr (pyramus)
- schlank (schlank)
- Vhl (von Hippel-Lindau)
- PGRP-LF (Peptidoglycan recognition protein LF)
- Myo31DF (Myosin 31DF)
- Icmt (Isoprenylcysteine carboxyl methyltransferase)
- Itgbn (Integrin betanu subunit)
- AstC-R2 (Allatostatin C receptor 2)
- Stat92E (Signal-transducer and activator of transcription protein at 92E)
- Uvrag (UV-resistance associated gene)
- Syx13 (Syntaxin 13)
- pes (peste)
- Spn42Da (Serpin 42Da)
- Suv3 (Suv3 helicase)
- Drep4 (DNA fragmentation factor-related protein 4)
- Myo61F (Myosin 61F)
- Vps2 (Vacuolar protein sorting 2)
- Lip4 (Lipase 4)
- Indy (I'm not dead yet)
- Mkk4 (MAP kinase kinase 4)
- Pdf (Pigment-dispersing factor)
- et (eye transformer)
- p38b (p38b MAP kinase)
- Ipk2 (Inositol phosphate kinase 2)
- Rab2 (Rab2)
- Rab4 (Rab4)
- LKRSDH (Lysine ketoglutarate reductase/saccharopine dehydrogenase)
- SCAR (SCAR)
- Rab5 (Rab5)
- MTF-1 (Metal response element-binding Transcription Factor-1)
- Efr (ER GDP-fucose transporter)
- WASp (WASp)
- Mlc-c (Myosin light chain cytoplasmic)
- l(2)gd1 (lethal (2) giant discs 1)
- mys (myospheroid)
- Hip14 (Huntingtin-interacting protein 14)
- Exo84 (Exocyst 84)
- Trpml (Transient receptor potential cation channel, mucolipin)
- dimm (dimmed)
- Prestin (prestin)
- Galphaf (G protein alpha subunit f)
- ham (hamlet)
- Irk1 (Inwardly rectifying potassium channel 1)
- TM9SF2 (Transmembrane 9 superfamily protein member 2)
- shrb (shrub)
- GATAe (GATAe)
